GO term: INTAC complex
Species: Xenopus tropicalis
Database: Gene Ontology annotations
Description: A protein complex containing Integrator and protein phosphatase 2A core enzyme (PP2A-AC) that stably associates with the C-terminus of RNA polymerase II and promotes premature RNA polymerase II transcription termination.
Identifier: GO:0160232
Synonyms: integrator-PP2A complex
Parent terms: is a nuclear protein-containing complex
Aspect: cellular component
Evidence codes: IEA electronic annotation; ISS sequence or structural similarity

Genes annotated directly (6):
- ints6l (integrator complex subunit 6 like): part of, IEA
- ints9 (integrator complex subunit 9): part of, IEA
- ints14 (integrator complex subunit 14): part of, ISS
- ints13 (integrator complex subunit 13): part of, ISS
- ints6 (integrator complex subunit 6): part of, IEA
- ints12 (integrator complex subunit 12): part of, ISS; IEA
